HP_UNUSUAL_FUNGAL_NAIL_INFECTION
Homo sapiens, MSigDB 2026.2.Hs, Human Phenotype Ontology

Unusual fungal nail infection. Increased susceptibility to fungal infection of the nail apparatus (onychomycosis), as manifested by recurrent or severe infection of the nail plate, nail bed, or nail matrix caused by fungal organisms. Causative agents include dermatophytes (Trichophyton species) and Candida species. []

Exact source: HP:0012203

Members (25):
AIRE, ALDH3A2, ATR, CARD9, CARMIL2, CLEC7A, CYBC1, DOCK8, HPGD, IL12A, IL12RB1, IL17RC, IRF4, IRF5, KRT1, MMEL1, NFKB2, PLCG2, POU2AF1, SDR9C7, SPIB, STAT1, TNFSF15, TNPO3, TRAF3IP2
